Organism: Danio rerio
Source: Alliance of Genome Resources disease annotations
Evidence codes: IEA electronic annotation

Associated genes (1):
- lrrc23 (leucine rich repeat containing 23): implicated via orthology, IEA based on LRRC23 (Hsa)

Disease: spermatogenic failure 92
A spermatogenic failure characterized by asthenozoospermia that has material basis in homozygous mutation in the LRRC23 gene on chromosome 12p13.31.
Identifier: DOID:0070591
Synonyms: SPGF92
Parent terms: is a autosomal recessive disease; is a spermatogenic failure
